Compounds and their targets, DGIdb
Organism: Homo sapiens

PAVINETANT: TACR3 (inhibitor; ChEMBL, GuideToPharmacology, TTD)
SB 235375: TACR3 (inhibitor; GuideToPharmacology)
N',2-DIPHENYLQUINOLINE-4-CARBOHYDRAZIDE 8M: TACR3 (inhibitor; GuideToPharmacology)
GSK 256471: TACR3 (inhibitor; GuideToPharmacology)
GR138676: TACR3 (inhibitor; GuideToPharmacology)
N′,2-DIPHENYLQUINOLINE-4-CARBOHYDRAZIDE: TACR3 (inhibitor; GuideToPharmacology)
PD157672: TACR3 (inhibitor; GuideToPharmacology)
SSR 146977: TACR3 (inhibitor; GuideToPharmacology)
PD 161182: TACR3 (inhibitor; GuideToPharmacology)
GSK 172981: TACR3 (inhibitor; GuideToPharmacology)
PD 154740: TACR3 (inhibitor; GuideToPharmacology)
FK 224: TACR3 (inhibitor; GuideToPharmacology); TACR1 (inhibitor; GuideToPharmacology)
HIMB1636-MMAE: TACSTD2 (antibody; GuideToPharmacology)
DS-1062: TACSTD2 (binder; ChEMBL); TOP1 (inhibitor; ChEMBL)
LETERMOVIR: TARBP1 (inhibitor; ChEMBL); TRX-CAT1-2 (inhibitor; ChEMBL)
SJ000260156: TARDBP (DTC)
DIFENPIRAMIDE: TARDBP (DTC)
ADENINE: TARDBP (DTC)
TCMDC-124425: TARDBP (DTC)
SJ000066425: TARDBP (DTC)
TCMDC-123862: TARDBP (DTC)
DNDI1417443: TARDBP (DTC)
GNF-PF-3029: TARDBP (DTC)
SJ000260212: TARDBP (DTC)
SJ000262868: TARDBP (DTC)
GNF-PF-5242: TARDBP (DTC)
SJ000260153: TARDBP (DTC)
PHENETHYL PHENYLCARBAMATE: TARDBP (DTC)
GNF-PF-5554: TARDBP (DTC)
TCMDC-124746: TARDBP (DTC)
PHYLLODULCIN: TARDBP (DTC)
SJ000260158: TARDBP (DTC)
2-PHENYL-1H-INDOLE: TARDBP (DTC)
ANDROSTERONE: TARDBP (DTC)
PHENYLETHENYLSEMICARBAZONE: TARDBP (DTC)
GNF-PF-704: TARDBP (DTC); ALDH1A1 (DTC)
SQ-22536: TARDBP (DTC); ARSA (DTC); CBX1 (DTC)
3-PHENYLUMBELLIFERONE: TARDBP (DTC); BRCA1 (DTC)
SESAMIN: TARDBP (DTC); CYP4F2 (inhibitor; GuideToPharmacology)
BENZOPHENONE-THIOSEMICARBAZONE: TARDBP (DTC); EHMT2 (DTC)
